# collagen binding

Organism: Danio rerio
Source: Gene Ontology annotations
Aspect: molecular function
Evidence codes: IBA biological aspect of ancestor; IDA direct assay; IEA electronic annotation

Binding to collagen, a group of fibrous proteins of very high tensile strength that form the main component of connective tissue in animals. Collagen is highly enriched in glycine (some regions are 33% glycine) and proline, occurring predominantly as 3-hydroxyproline (about 20%).

Genes annotated directly (7):
- adgrg6 (adhesion G protein-coupled receptor G6): enables, IDA PMID:25118328
- ddr1 (discoidin domain receptor tyrosine kinase 1): enables, IBA
- ddr2a (discoidin domain receptor tyrosine kinase 2a): enables, IBA; IEA
- ddr2b (discoidin domain receptor tyrosine kinase 2b): enables, IBA; IEA
- ddr2l (discoidin domain receptor family, member 2, like): enables, IEA
- p3h4 (prolyl 3-hydroxylase family member 4 (inactive)): contributes to, IBA
- pcolce2a (procollagen C-endopeptidase enhancer 2a): enables, IBA

Further genes annotated to more specific terms (3):
ecm2, itgb1a, si:dkey-32e6.6

Identifier: GO:0005518
Parent terms: is a protein-containing complex binding
Child terms with annotated genes: collagen V binding (2); collagen binding involved in cell-matrix adhesion (1)
